# extracellular region

Organism: Aspergillus nidulans FGSC A4
Source: Gene Ontology annotations
Aspect: cellular component
Evidence codes: EXP inferred from experiment; IBA biological aspect of ancestor; IDA direct assay; IEA electronic annotation; IMP mutant phenotype; ISS sequence or structural similarity

The space external to the outermost structure of a cell. For cells without external protective or external encapsulating structures this refers to space outside of the plasma membrane. This term covers the host cell environment outside an intracellular parasite.

Genes annotated directly (151):
- pgaD: is active in, IBA | located in, IEA; ISS
- ANIA_08664: located in, IDA PMID:22835028
- ANIA_07349: located in, IDA PMID:22835028
- ANIA_03046: located in, EXP PMID:22835028; EXP PMID:27588040; EXP PMID:35658600; IEA
- ANIA_03211: located in, IDA PMID:22835028
- ANIA_08977: located in, IDA PMID:22835028
- ANIA_03860: located in, EXP PMID:22835028; EXP PMID:35658600; IEA
- alp1: located in, EXP PMID:25043916; IMP PMID:10882536; IEA | is active in, IBA
- ANIA_01638: is active in, IBA | located in, IDA PMID:22835028
- ANIA_02710: located in, IDA PMID:22835028
- ANIA_05482 (Ran GTPase): located in, IDA PMID:22835028
- ANIA_01502: is active in, IBA | located in, IMP PMID:12450128
- ANIA_03565: located in, IDA PMID:22835028
- ANIA_02835: located in, IDA PMID:22835028
- ANIA_06795: is active in, IBA | located in, IDA PMID:22835028
- rpl17: located in, IDA PMID:22835028
- pre6: located in, IDA PMID:22835028
- ANIA_07214: located in, IDA PMID:22835028
- ANIA_02648: located in, IDA PMID:22835028
- ANIA_07391: is active in, IBA | located in, IDA PMID:22835028
- ANIA_02388: located in, EXP PMID:27588040; EXP PMID:35658600; IEA
- ANIA_06048: located in, IDA PMID:22835028
- cut1: located in, EXP PMID:25043916; IEA
- ANIA_11233: is active in, IBA | located in, IDA PMID:22835028
- ANIA_00843: located in, IDA PMID:22835028
- aldA: located in, IDA PMID:22835028
- ANIA_10548: located in, IDA PMID:22835028
- ANIA_09054: located in, IDA PMID:22835028
- hem13: located in, IDA PMID:22835028
- glr1: located in, IDA PMID:22835028
- ipp1: located in, IDA PMID:22835028
- alcA: located in, EXP PMID:19146970; IEA
- ANIA_08908: located in, IDA PMID:22835028
- ANIA_00940: located in, EXP PMID:24722460; IEA
- ANIA_07539: located in, EXP PMID:24722460; IEA
- pyroA: located in, IDA PMID:22835028
- eglD: located in, EXP PMID:27588040; EXP PMID:35658600; IEA
- ANIA_05463: located in, EXP PMID:25608804; IEA
- ANIA_10734: located in, IDA PMID:22835028
- cp1: located in, IDA PMID:22835028
- ANIA_00687: located in, IDA PMID:22835028
- ANIA_04064: located in, IDA PMID:22835028
- LPMO9G: located in, EXP PMID:22835028; EXP PMID:35658600; IEA
- ANIA_07102: located in, IDA PMID:22835028
- bglL: located in, EXP PMID:25043916; IEA
- ANIA_03918: located in, IDA PMID:22835028; IEA
- ANIA_05441: located in, IDA PMID:22835028
- sodA: located in, IDA PMID:22835028
- ANIA_08808: located in, IDA PMID:22835028
- ANIA_06621: located in, IDA PMID:22835028
- pst2: located in, IDA PMID:22835028
- ANIA_00768 (uncharacterized protein): located in, IDA PMID:22835028
- dewA: located in, EXP PMID:20567818; EXP PMID:24722460; EXP PMID:7651135; IEA
- ANIA_11070: located in, IDA PMID:22835028
- ANIA_00759: located in, IDA PMID:22835028
- mpdA: located in, IDA PMID:22835028
- prxA: located in, IDA PMID:22835028
- AN10230: located in, IDA PMID:22835028
- ANIA_08605: located in, IDA PMID:22835028
- aciA: located in, IDA PMID:22835028
- hsp70: located in, IDA PMID:22835028
- facA: located in, IDA PMID:22835028
- AN8327: is active in, IBA | located in, IEA; ISS
- ANIA_06382 (phosphatidylinositol-specific phospholipase C domain-containing protein): located in, IDA PMID:22835028
- ANIA_01813: located in, IDA PMID:22835028
- ANIA_02334: located in, IDA PMID:22835028
- cetA: located in, EXP PMID:16376592; EXP PMID:17703972; IEA
- afoF: is active in, IBA | located in, IDA PMID:22835028
- ANIA_06401: located in, EXP PMID:24722460; IEA
- ANIA_08218: located in, IDA PMID:22835028
- ANIA_03091: located in, IDA PMID:22835028
- ANIA_11046: located in, IDA PMID:22835028
- cpyA: located in, IDA PMID:22835028
- ANIA_04794: located in, IDA PMID:22835028
- ANIA_02574: is active in, IBA | located in, IDA PMID:22835028
- ANIA_00285: located in, IDA PMID:22835028
- ANIA_03712: located in, IDA PMID:22835028
- chiB: located in, EXP PMID:25043916; IEA | is active in, IBA
- treA: located in, IDA PMID:22835028; IEA
- dpp4: located in, IDA PMID:22835028; IEA
- rfeF: located in, IDA PMID:22835028
- ANIA_02537: is active in, IBA | located in, IDA PMID:35802235; IEA
- phiA: located in, IDA PMID:22835028; IEA; ISS
- ANIA_01837: located in, EXP PMID:24722460; IEA
- akr1: located in, IDA PMID:22835028
- ANIA_00458: located in, IDA PMID:22835028
- ANIA_07298: located in, IDA PMID:22835028
- catB: located in, EXP PMID:25043916; IEA
- AN7962: located in, EXP PMID:25043916; IEA
- ANIA_03959: located in, IDA PMID:22835028; IEA
- ANIA_07511: located in, IDA PMID:22835028
- ANIA_08735: located in, IDA PMID:22835028
- ANIA_01152: located in, IDA PMID:22835028
- ANIA_10563: located in, IDA PMID:22835028
- ANIA_05942: located in, IDA PMID:22835028
- ANIA_02790: located in, IDA PMID:22835028
- ANIA_09402: is active in, IBA; IEA
- swoH: located in, IDA PMID:22835028
- ANIA_07598: located in, IDA PMID:22835028
- ANIA_05944: located in, IDA PMID:22835028
- xlnC: located in, EXP PMID:25043916; IEA
- ANIA_06423: located in, IDA PMID:22835028
- pup2: located in, IDA PMID:22835028
- ANIA_00240: located in, IDA PMID:22835028
- ANIA_00012: located in, IDA PMID:22835028
- ANIA_08086: located in, IDA PMID:22835028
- ANIA_06717: located in, IDA PMID:22835028
- ANIA_06563: located in, IDA PMID:22835028
- ANIA_10040: located in, IDA PMID:22835028
- eglC: located in, EXP PMID:25043916; IEA
- ANIA_07087: located in, IDA PMID:22835028
- ANIA_09130: located in, IDA PMID:22835028
- ANIA_02112: located in, IDA PMID:22835028
- ANIA_05939: is active in, IBA | located in, IDA PMID:22835028
- uaZ: located in, IDA PMID:22835028
- ANIA_05904: located in, IDA PMID:22835028
- ANIA_04087: located in, IDA PMID:22835028
- ANIA_04041: located in, IDA PMID:22835028
- ANIA_09388: located in, IDA PMID:22835028
- ANIA_07619: located in, EXP PMID:17703972; IEA
- xlnA: located in, EXP PMID:25043916; IEA
- gdhA: located in, IDA PMID:22835028
- rodA: located in, EXP PMID:2065971; IEA
- ANIA_02387: is active in, IBA | located in, IDA PMID:22835028
- katG: located in, IDA PMID:22835028
- artA: located in, IDA PMID:22835028
- xyrA: located in, IDA PMID:22835028
- ANIA_04575 (uncharacterized protein): located in, IDA PMID:22835028
- rps1: located in, IDA PMID:22835028
- ecm14: is active in, IBA | located in, IEA; ISS
- ANIA_10784: located in, IDA PMID:22835028
- ANIA_04577: located in, IDA PMID:22835028
- agd3: located in, IDA PMID:22835028
- aspf4: is active in, IBA | located in, IDA PMID:22835028; IEA
- tktA: located in, IDA PMID:22835028
- ANIA_04402: located in, IDA PMID:22835028
- ANIA_10326: is active in, IBA | located in, IDA PMID:22835028
- ncr1: located in, IDA PMID:22835028
- ANIA_06428 (lytic polysaccharide monooxygenase auxiliary activity family 9 protein): located in, EXP PMID:22835028; EXP PMID:27588040; EXP PMID:35658600; IEA
- gta1: located in, IDA PMID:22835028
- ANIA_07181: is active in, IBA | located in, IDA PMID:22835028
- ANIA_07121: is active in, IBA | located in, IDA PMID:22835028; IEA
- ANIA_04443: located in, IDA PMID:22835028
- gcy1: located in, IDA PMID:22835028
- ANIA_04055: located in, IDA PMID:22835028
- ANIA_06535: located in, IDA PMID:22835028
- npc2: located in, EXP PMID:25043916; IDA PMID:22835028; IEA
- ANIA_10351: located in, IDA PMID:22835028
- ANIA_02999 (isocitrate dehydrogenase (NADP(+)) idpA): located in, IDA PMID:22835028
- aspf13: located in, IDA PMID:22835028; IEA
- ANIA_07269: located in, IDA PMID:22835028

Genes annotated directly: is active in, IBA (44):
ANIA_00031, ANIA_00221, ANIA_00245, ANIA_00299, ANIA_00520, ANIA_00933, ANIA_01329, ANIA_01787, ANIA_02194, ANIA_03053, ANIA_03083, ANIA_03351, ANIA_03399, ANIA_03883, ANIA_03914, ANIA_04282, ANIA_04363, ANIA_05161, ANIA_05258, ANIA_05550, ANIA_05655, ANIA_05846, ANIA_06620, ANIA_06807, ANIA_06876,
ANIA_06948, ANIA_07075, ANIA_08484, ANIA_08964, ANIA_09006, ANIA_09308, ANIA_10030, ANIA_10311, ANIA_10388, ANIA_10392, ANIA_10402, ANIA_10661, ANIA_10930, ANIA_11059, ANIA_11063, chiA, cspA, rny1, utr2

Genes annotated directly: is active in, IBA | located in, IEA (14):
- exg1 (glucan 1,3-beta-glucosidase exgC)
- ANIA_01332 (protein exgA)
- ANIA_08461 (uncharacterized protein)
- ANIA_05454 (glycoside hydrolase family 18 protein)
- exgB
- ANIA_05046 (protein Anisin-1)
- ANIA_08947 (protein exgE)
- ANIA_11510 (uncharacterized protein)
- ANIA_00958 (MIF domain protein)
- pgaB
- ANIA_09377 (putative allergen)
- ANIA_01058 (CAP domain-containing protein)
- ANIA_10057 (putative extracellular SCP domain protein Pry1)
- xgeA (putative endoglucanase)

Genes annotated directly: located in, IEA (138):
- abfC
- abnA
- abnB
- abnC
- afcA
- agdC (protein agdE)
- agdD
- agl8
- aglB
- aglC
- aglD
- aglG
- aguA (alpha-glucuronidase aguA)
- AN2528
- AN3393
- AN5749
- ANIA_00362 (putative IgE binding protein)
- ANIA_00472 (endo-1,3(4)-beta-glucanase engA)
- ANIA_00499 (chitin binding peritrophin-A domain-containing protein)
- ANIA_00542 (LysM peptidoglycan-binding domain-containing protein)
- ANIA_00543 (LysM peptidoglycan-binding domain-containing protein)
- ANIA_00550 (glycoside hydrolase family 55 protein)
- ANIA_01041 (uncharacterized protein)
- ANIA_01131 (putative cytosolic Cu/Zn superoxide dismutase)
- ANIA_01153 (germin family protein)
- ANIA_02018 (protein amyA)
- ANIA_02157 (aspartyl protease pepAa)
- ANIA_02445 (CFEM domain-containing protein)
- ANIA_02494 (uncharacterized protein)
- ANIA_02587 (CFEM domain-containing protein)
- ANIA_02709 (protein eglE)
- ANIA_03020 (uncharacterized protein)
- ANIA_03141 (extracellular serine-threonine rich protein)
- ANIA_03308 (protein amyD)
- ANIA_03388 (protein amyF)
- ANIA_03402 (protein amyB)
- ANIA_03730 (1,3-beta-glucanosyltransferase gelC)
- ANIA_03950 (protein rglD)
- ANIA_03977 (LysM peptidoglycan-binding domain-containing protein)
- ANIA_04507 (protein amyC)
- ANIA_04686 (putative chitosanase)
- ANIA_04825 (glycoside hydrolase family 55 protein)
- ANIA_04852 (glycoside hydrolase family 55 protein)
- ANIA_04860 (protein pmeB)
- ANIA_05012 (uncharacterized protein)
- ANIA_05061 (protein xgeB)
- ANIA_05076 (uncharacterized protein)
- ANIA_05357 (CFEM domain-containing protein)
- ANIA_05492 (putative CECR1 family adenosine deaminase)
- ANIA_05639 (CFEM domain-containing protein)
- ANIA_05762 (CFEM domain-containing protein)
- ANIA_05937 (germin family protein)
- ANIA_06103 (uncharacterized protein)
- ANIA_06324 (protein amyE)
- ANIA_06405 (putative secreted glycosyl hydrolase)
- ANIA_06470 (lysozyme)
- ANIA_06664 (LysM peptidoglycan-binding domain-containing protein)
- ANIA_07159 (S53 family peptidase)
- ANIA_07201 (S53 family peptidase)
- ANIA_07401 (protein xlnE)
- ANIA_07792 (uncharacterized protein)
- ANIA_07847 (LysM peptidoglycan-binding domain-containing protein)
- ANIA_07869 (uncharacterized protein)
- ANIA_07966 (uncharacterized protein)
- ANIA_08312 (putative metalloproteinase)
- ANIA_08445 (M28 family metallopeptidase)
- ANIA_08480 (uncharacterized protein)
- ANIA_08927 (uncharacterized protein)
- ANIA_08953 (protein agdB)
- ANIA_08969 (lysozyme)
- ANIA_09367 (uncharacterized protein)
- ANIA_09380 (chitin deacetylase)
- ANIA_09524 (uncharacterized protein)
- ANIA_10104 (uncharacterized protein)
- ANIA_10271 (GILT family protein)
- ANIA_10274 (putative exo-polygalacturonase)
- ANIA_10318 (CFEM domain-containing protein)
- ANIA_11051 (uncharacterized protein)
- ANIA_11333 (uncharacterized protein)
- ANIA_11626 (putative extracellular exo-polygalacturonase)
- axeA
- axhA-1
- axhA-2
- bglA
- bglC
- bglD
- bglF
- bglG
- bglH
- bglI
- bglJ
- bglK
- bglM
- bglN
- bglO
- bxlB (protein bxlB)
- cbhA
- cbhB (protein cbhB)
- cbhC (protein cbhC)
- celB
- cut4
- dpp5
- eglA
- eglB
- exgO (exo-beta-1,3-glucanase Exg0)
- faeB
- faeC
- lacA
- lacB
- lap1 (putative aminopeptidase lap1)
- LPMO9I
- manD
- manE
- manF (protein manD)
- mndA
- pelA
- pelB
- pelC
- pelD
- pelF
- pgaX-2
- phyA
- plyB
- plyC (protein plyC)
- plyD
- plyE
- plyF
- plyG
- plyH
- pmeA (protein pmeA)
- rglA (rhamnogalacturonate lyase B)
- rglB (protein rglB)
- rglC
- rhgA
- xgcA
- xghA
- xlnB
- xlnD (beta-xylosidase XylA)

Genes annotated directly: located in, IEA; ISS (13):
abfA, abfB, cut2, cut3, galA, manA, manB, manC, pgaX-1, pgxB, plyA, prtB, yA

Further genes annotated to more specific terms (27):
ags1, ags2, ANIA_00300, ANIA_00564, ANIA_01573, ANIA_03112, ANIA_03321, ANIA_03925, ANIA_04248, ANIA_04636, ANIA_05660, ANIA_05834, ANIA_06487, ANIA_07735, ANIA_07871, ANIA_11058, ANIA_11111, ANIA_11152, aspnd1, bgt1, btgC, btgE, gel1, gel2, ivoA,
scw4, sun1

Identifier: GO:0005576
Synonyms: extracellular
Parent terms: is a cellular anatomical structure
Child terms with annotated genes: external encapsulating structure (46); periplasmic space (4)
